Gene-disease associations from all sources, text mining included, DisGeNET
Organism: Homo sapiens

Deafness, profound, by 6th decade: ACTG1
Death anxiety: DAP, DNASE1L3, SLC6A4
Decerebrate State: ARSA, GALC, PSAP
Deciduoma: USP7, STOML2, SYTL2, FFAR4
Decreased Attention: IGF1R, LINC02713
Decreased CSF 5-hydroxyindolacetic acid: PEX6, NGLY1
Decreased CSF biopterin level: NGLY1
Decreased CSF protein: NGLY1
Decreased CSF/serum albumin ratio: NGLY1
Decreased T3/T4 ratio: DUOX2
Decreased activity of 3-hydroxyacyl-CoA dehydrogenase: ACADL, HADHA, HADH
Decreased activity of NADPH oxidase: CYBA, CYBB, NCF2, NADK2, NCF1
Decreased activity of mitochondrial ATP synthase complex: ATP5F1D, ATP5F1E, TIMM50
Decreased activity of mitochondrial complex III: TSFM, ISCU, TXN2, CARS2, EARS2
Decreased adiponectin level: AKT2, LIPE, LMNA, CIDEC
Decreased adipose tissue around neck: CAV1, ZMPSTE24
Decreased amplitude of sensory action potentials: FXN, ATXN1, HSPB8
Decreased beta-galactosidase activity: GLB1, CTSA
Decreased biotinidase activity: BTD
Decreased body mass index: DYRK1A, PEX6, SLC25A13
Decreased carnitine level in liver: SLC22A5
Decreased circulating androgen level: CYP11A1, NFKB2
Decreased circulating beta-2-microglobulin level: CIITA, RFX5, RFXAP, RFXANK
Decreased circulating dehydroepiandrosterone level: MC2R, STAR, TXNRD2, NNT, MRAP
Decreased circulating follicle stimulating hormone level: ANOS1, NF2, PDGFB, SMARCB1, SUFU
Decreased circulating gonadotropin level: GNRH1, PNPLA6
Decreased circulating parathyroid hormone level: AIRE, PTH, TBX1, GCM2
Decreased circulating progesterone: EIF2B1, EIF2B4, EIF2B3, EIF2B2, EIF2B5
Decreased cranial base ossification: COL2A1
Decreased distal sensory nerve action potential: MPV17, TRPV4
Decreased erythroid precursor production: RPS19, CNBP, MTUS1
Decreased facial expression: DNA2, PIEZO2, ASXL3
Decreased female libido: FSHB, MEN1, AIP, CDH23
Decreased fibular diameter: TAPT1
Decreased finger mobility: FLNC
Decreased fumarate hydratase activity: FH
Decreased galactosylation of N-linked protein glycosylation: SLC35A2
Decreased hemoglobin concentration: PGK1
Decreased hip abduction: PCYT1A, TNNT1, TPM2, CHST3, PIEZO2
Decreased intestinal transit time: CLMP
